regulation of MAP kinase activity
Homo sapiens, miEAA, miRPathDB GO Biological process mature

microRNAs (42):
- hsa-miR-19a-3p
- hsa-miR-185-5p
- hsa-miR-130a-3p
- hsa-miR-34a-5p
- hsa-miR-101-3p
- hsa-miR-424-5p
- hsa-miR-125b-5p
- hsa-miR-200c-3p
- hsa-miR-140-5p
- hsa-miR-503-5p
- hsa-miR-29a-3p
- hsa-miR-152-3p
- hsa-miR-497-5p
- hsa-miR-196b-3p
- hsa-miR-429
- hsa-miR-181a-5p
- hsa-miR-206
- hsa-miR-125a-5p
- hsa-miR-892b
- hsa-miR-199a-3p
- hsa-miR-96-5p
- hsa-miR-133b
- hsa-miR-146a-5p
- hsa-miR-410-3p
- hsa-miR-451a
- hsa-miR-132-3p
- hsa-miR-145-5p
- hsa-miR-21-5p
- hsa-miR-199a-5p
- hsa-let-7c-3p
- hsa-miR-487b-3p
- hsa-miR-126-3p
- hsa-let-7c-5p
- hsa-miR-128-3p
- hsa-miR-15b-5p
- hsa-miR-224-5p
- hsa-miR-195-5p
- hsa-miR-200b-3p
- hsa-miR-203a-3p
- hsa-miR-7-1-3p
- hsa-miR-190a-3p
- hsa-miR-205-5p
